Pathway: Angiopoietin receptor Tie2-mediated signaling
Species: Rattus norvegicus
Database: NCI-Nature Pathway Interaction Database, Enrichment Map gene sets
Note: members projected from human orthologs

Genes (48):
Rac1 Elf2 Fgf2 Mapk14 Tnip2 Mapk1 Cdkn1a Crk Bmx Fes Nfkb1 Dok2 Rela Tek Grb2 Pak1 Grb7 Stat5b Agtr1a Fn1 Nos3 Plg Angpt1 Pxn Shc1
Elk1 F2 Foxo1 Itga5 Grb14 Mapk3 Mmp2 Rasa1 Itgb1 Angpt2 Ptpn11 Akt1 Stat5a Elf1 Mapk8 Tnf Ptk2 Nck1 Fyn Angpt4 Ets1 Pld2 Pik3r1
